# KLF3 (KLF transcription factor 3)

Organism: Homo sapiens
Source: RegNetwork

Targets (4):
CKM, CTBP2, HBE1, HBG1
